Set: er membrane protein complex
Organism: Homo sapiens
Source: Harmonizome dataset COMPARTMENTS Curated Protein Localization Evidence Scores
Set type: cellular component
Association: protein-cellular component associations by integrating evidence from manual literature curation
Measurement: association by literature curation
A transmembrane protein complex that is involved in protein folding in the endoplasmic reticulum. In S. cerevisiae, it has six members: EMC1, EMC2, AIM27, EMC4, KRE27, and EMC6. (Gene Ontology, GO_0072546)

Genes (10):
- EMC9 (ER membrane protein complex subunit 9)
- EMC10 (ER membrane protein complex subunit 10)
- EMC4 (ER membrane protein complex subunit 4)
- EMC6 (ER membrane protein complex subunit 6)
- EMC7 (ER membrane protein complex subunit 7)
- EMC1 (ER membrane protein complex subunit 1)
- EMC2 (ER membrane protein complex subunit 2)
- EMC3 (ER membrane protein complex subunit 3)
- EMC8 (ER membrane protein complex subunit 8)
- MMGT1 (membrane magnesium transporter 1)
